PMC9538974-JCB 202111137 TableS3.xlsx-AD16 EX527 Up Genes GO BP-Unnamed 134
Homo sapiens, Enrichr library Rummagene signatures

Study: PMC9538974
Set type: gene sets mined from supplementary tables of open-access papers
Resource: https://rummagene.com/

Labelled up (18):
ATP6V1H CAP1 CBFA2T2 CDK5RAP2 DNAJC3 HDLBP HUWE1 INO80 KLF11 MAP3K5 NEK6 PCYOX1 SQSTM1 TBX3 TRAK1 TRAPPC9 TRIM32 ZMIZ1
